# FOXD2 (forkhead box D2)

Organism: Homo sapiens
Source: ChEA3, GTEx co-expression library
Content: the 300 genes whose expression follows the factor's most closely across GTEx samples

Co-expressed genes (300):
FOXD2-AS1, GLI1, IL17B, GAS2L3, PLEKHA4, BMP8B, IGFBP6, EGFL8, INF2, ANGPTL7, SLC22A3, CLDN19, FOXD3, SBSPON, FOXD3-AS1, PRX, LMO7DN, PMP22, NEK1, LCTL, SHC4, NCMAP, ITGA6, SMCO3, APOD,
AHNAK, RHBDF1, MIA, DCLK3, DRP2, BIRC7, WNT6, DACT1, ARHGEF10, FLNB, FIBIN, OR6B2, NGFR, CNTF, COL6A4P1, ARHGAP19, FIGN, KANK4, MPZ, DHH, LGI4, LMO7DN-IT1, MICALL2, LINC02529, SEMA3B,
FZD1, SORCS1, SLC2A1, OR6B3, LMTK1, COL28A1, PLEC, MEOX2, FRYL, VIM, SPTBN5, GNRH1, SFRP5, PROS1, KIF19, SOX10, USP53, AHR, ENDOD1, INSC, TMPRSS5, TLDC2, LINC02181, CLCN2, PAPLN,
CDC42EP5, NR2F2, FOXS1, PODNL1, PTPDC1, GULP1, VIT, STARD13, CDH19, MTMR11, AKAP19, HSPA12A, GAB1, COL8A2, ABCA8, LINC01028, KCNK12, SLC25A48, KCTD9, MYO1D, PRICKLE1, PTCH1, ENTPD2, SH3PXD2A, ITGB8,
ITGB4, GFRA3, EPB41L2, FOXC2, PRIMA1, LTBP4, NHS, CNTN4, CNTN4-AS2, SEMA4C, CYP2U1, PARD3B, TIMP2, MXRA8, PDGFRL, FZD2, CHL1-AS1, LINC02567, EBF2, NR2F2-AS1, PLSCR4, CAVIN3, GPC6, FOXC1, EHBP1,
TBX18, CAHM, SHH, NXPE4, PRDM16, PLCE1, EMILIN3, ENPP6, CHL1-AS2, LETR1, KANSL1L, SEMA5A, LGALS4, ADAMTS14, MBOAT1, GJC3, SHOX2, LINC02242, SLC66A3, SECISBP2L, RBMS3, ZDHHC8, PRRG3, SATB2, PTGFR,
SLC26A2, HOXB9, SFRP4, SYT10, WWP2, CDX2, ADAMTS9-AS2, NOX1, CDX1, SPARC, CASKIN2, ETHE1, SATB2-AS1, TNS3, WTIP, RHOC, FOXE3, SLC26A6, TMEM215, OMD, LINC02441, NXPE1, FMNL3, ABCA10, PDZRN4,
NRIP2, FGFBP2, LTBP3, SORBS3, GPA33, ARHGAP42, MFAP5, PRR15, UACA, LINC00924, B4GALT4, SCARF2, MYO1E, MIR657, COL14A1, THSD7A, NRBP2, RXFP4, TAX1BP3, TBXA2R, EVC, S100A6, PPP1R14D, CALHM5, SNX7,
MARVELD1, CAPN5, NXPE2, GSN-AS1, PDCD6IP, PEAR1, HSPG2, ANKDD1B, ADRA1D, ARHGAP39, BEST4, ST6GALNAC2, SCN7A, ARFIP1, SELENBP1, PPIP5K2, TSPAN8, NBEAL1, EXOSC10, SHROOM3, LINC01139, CLIC4, PTPN9, FBLIM1, FBXL3,
TSC22D3, CEACAM7, SAMHD1, GAL3ST2, ACTN4, TLE1, HEPH, SOX13, CDH17, LRRC19, URAD, FRMD1, MATN3, PRELID3A, FLRT2, DMD, FER, CCDC14, CCDC3, CTDSPL, EPHB2, CA7, ACADL, VWA1, SUN2,
SLC26A3, FADS3, FABP1, PIGR, COXFA4L3, ZG16, HRH1, VGLL4, DOCK5, LDLRAD2, ITGA10, FMOD, CPXM2, MS4A12, RRAS, FOXL1, TJP1, C1QTNF2, PHLDA3, B4GALNT2, IL34, ARHGEF16, OTOP2, NOX4, MIER3,
LINC01752, IHH, ATP8B1, TERF1, UGT2B17, PHGR1, HOXA6, MUC12, ADIRF, TSPAN1, OR2AT4, IL9, FOXD1, NEK3, PTPRU, COL21A1, FLVCR2, TMEM98, GLT8D2, ZNF575, ISX, KRT20, JAM3, MACC1-AS1, PRELP
